K029AX SKIN TenPx33
Homo sapiens, Enrichr library CCLE Proteomics 2020

Set type: proteins with high abundance in a cell line or tissue by mass spectrometry
Resource: https://portals.broadinstitute.org/ccle

Genes (882):
AAGAB, AARS2, ABCB6, ABCB8, ABCC10, ABCD1, ABHD16A, ABHD17B, ABHD6, ABT1, ACACA, ACACB, ACAP2, ACAP3, ACO1, ACOT11, ACOT7, ACP5, ACSL3, ACSS1, ACTN2, ADAT1, ADSL, AFAP1L1, AFG1L,
AGTRAP, AIFM2, AKAP19, AKAP7, AKT3, ALAD, ALDH9A1, ALDOA, ALG12, ALPK2, AMDHD2, AMMECR1L, ANKFY1, ANKMY2, ANKRD28, ANKRD36C, ANKRD39, ANXA5, AP1G1, AP1M1, AP1S2, AP3B1, AP3D1, AP3M1, AP3M2,
AP3S1, AP5B1, AP5Z1, APH1A, APOD, APOO, APPBP2, ARAP1, ARFGEF2, ARHGAP31, ARHGEF11, ARHGEF2, ARHGEF37, ARMC9, ARMCX3, ARNT2, ARV1, ASAH1, ASB9, ASCC2, ATG4D, ATM, ATOX1, ATP10D, ATP5F1C,
ATP5MF-PTCD1, ATP5MG, ATP5MJ, ATP5PB, ATP6AP1, ATP6V0A1, ATP6V0A2, ATP6V0C, ATP6V0D1, ATP6V1A, ATP6V1B1, ATP6V1B2, ATP6V1C1, ATP6V1D, ATP6V1E1, ATP6V1F, ATP6V1H, ATP8B2, ATP9B, B4GALT6, BBS1, BBS9, BCAP29, BCHE, BCKDK,
BIRC6, BIRC7, BMAL1, BMP7, BNC2, BRI3, BRSK1, BUD23, BUD31, C11orf96, C18ORF21, C6orf136, CA14, CACYBP, CADPS, CAMSAP2, CAP1, CARD19, CARD6, CARD9, CARNMT1, CARS1, CASTOR1, CBR1, CBR3,
CC2D1A, CC2D1B, CCDC93, CCNT2, CD63, CDAN1, CDC16, CDK2, CDK3, CDK5, CDKN2D, CEACAM1, CEP170B, CERT1, CFLAR, CHKA, CHM, CHMP2A, CHN2, CIAO2A, CLCN3, CLCN5, CLCN7, CLIC2, CLN8,
CLUH, CNP, CNST, CNTNAP2, COA6, COASY, COG1, COG7, COPG1, COPS5, COQ10A, CORO1B, COX4I1, COX6C, COX7B, CPTP, CRPPA, CRY1, CRYAB, CSNK2A1, CSNK2A2, CSTB, CTDNEP1, CTSK, CTU1,
CUL1, CUL5, CYB5R1, CYB5R2, CYBB, CYP27A1, CYSTM1, DALRD3, DAP3, DCAF15, DCPS, DCT, DCUN1D5, DDT, DDX28, DDX43, DEF8, DENND5A, DENND5B, DENND6A, DEPDC5, DERA, DET1, DIAPH2, DIP2B,
DIP2C, DMXL1, DMXL2, DNAAF5, DNAJC13, DOCK7, DOP1A, DPP9, DRG2, DUSP22, DUSP4, DYNC2LI1, DYNLT3, EARS2, EDNRB, EGLN1, EHHADH, EIF2B2, EIF4A1, ELAC1, ELP2, ELP3, EMILIN2, EPHB6, EPS8,
ERF, ERICH1, ETF1, ETV5, FAAP20, FABP3, FABP7, FAH, FAHD2A, FAM222B, FAM91A1, FAR2, FARP2, FASN, FASTKD1, FASTKD4, FBXL4, FBXO7, FBXO9, FBXW8, FCRLA, FCSK, FDPS, FEZ2, FGD1,
FGD4, FGL2, FIG4, FKBP11, FKBP15, FLAD1, FLCN, FMNL2, FMNL3, FMO4, FNDC3A, FOXD3, FUCA2, GAL3ST2, GALK2, GAPDH, GARS1, GAS7, GATA4, GDAP2, GDF15, GGA1, GIPC3, GIT1, GK,
GLA, GLMP, GLRX2, GM2A, GNAI3, GNAO1, GNPDA1, GPAT4, GPI, GPN2, GPNMB, GPR143, GPRC5B, GRAMD1B, GRHPR, GSK3B, GSTT2, GTF3A, GYS1, HACL2, HADHA, HADHB, HBQ1, HDAC4, HEATR5A,
HECTD3, HELB, HEMK2, HERC1, HEXA, HEXB, HEXIM2, HOXC4, HPS3, HS1BP3, HSP90AB1, IARS2, IDH1, IFRD1, IFRD2, IFT56, IGSF8, ILRUN, INPP5F, IPO13, IRS2, ISG20, ITPKB, ITPR3, JMJD4,
JOSD2, KAT2B, KATNIP, KBTBD2, KCNQ5, KIAA0930, KIF13B, KIF1B, KIFAP3, KLHDC8B, KLHL24, KNOP1, KRR1, KYAT1, LAIR1, LAMA1, LAMP5, LARS2, LDHB, LDLRAP1, LETMD1, LIMA1, LNX2, LRRC53, LYPLAL1,
LYRM4, LYST, MAEA, MAGEA2, MAGEA6, MAGEC1, MAGEC2, MAGED2, MAOB, MAP2K2, MAP2K6, MAPK1, MAPK6, MAPKAPK5, MAPT, MBOAT1, MCC, MCOLN1, MDH1, ME2, METTL1, METTL2A, MFSD1, MFSD12, MICAL1,
MIEF1, MIPEP, MLANA, MLF2, MLIP, MLPH, MLX, MOCOS, MON1B, MPC1, MPV17L2, MR1, MREG, MRPL22, MRPS15, MRPS24, MRPS27, MRPS33, MRPS34, MRPS5, MRPS7, MSTO1, MT-CYB, MT-ND1, MT-ND2,
MT-ND5, MTCH2, MTERF1, MTERF2, MTFMT, MTHFR, MTMR6, MTOR, MTUS1, MTX1, MUL1, MYO10, MYO1D, MYO5A, MYO7A, MYOC, NAA25, NAE1, NAGK, NAGLU, NALCN, NAMPT, NANS, NAPA, NAT1,
NAXE, NCK2, NCKAP1, NCKAP5L, NDUFA12, NDUFA13, NDUFA6, NDUFA9, NDUFB3, NDUFB4, NDUFB6, NDUFB7, NDUFB9, NDUFC2, NDUFS2, NDUFS3, NDUFS5, NDUFS7, NEDD4L, NEDD9, NF1, NIPA2, NMD3, NMT1, NOB1,
NOMO1, NOP53, NOX5, NPL, NPRL3, NPTX2, NQO1, NSUN5, OCA2, OGFOD2, OSBPL1A, OSBPL7, OSBPL8, OSTM1, OTUD7A, OTX1, PACSIN2, PAEP, PAGE5, PAPPA2, PARVA, PARVB, PASD1, PCBP4, PDE12,
PDE2A, PDK3, PDPK1, PDSS2, PECR, PEPD, PEX1, PEX11G, PEX16, PFKFB2, PFKFB3, PFKM, PGAP6, PGGT1B, PGM1, PHKA1, PIK3C2B, PIK3C3, PIK3CD, PIKFYVE, PIP4P2, PIR, PITPNA, PJA1, PKLR,
PLAAT3, PLCG1, PLEKHA4, PLEKHA5, PLEKHA8, PLEKHB1, PLEKHB2, PLEKHF1, PLEKHF2, PLK2, PLP1, PLXNC1, PMEL, PMM1, PMM2, PNMA5, PNMA8A, POLR2K, POLR3C, POR, POU4F1, PPFIBP2, PPIP5K1, PPIP5K2, PPP2CA,
PPP2CB, PPP2R2A, PPP2R2B, PPP2R5A, PPP2R5D, PPP3CC, PPP4R4, PPP6R1, PPP6R2, PREP, PRF1, PRKAG1, PRKAR1A, PRKCD, PRKCH, PRKD1, PRKD3, PRKX, PRMT2, PRRT3, PRUNE2, PSEN2, PSMD1, PSMD3, PSMD6,
PSME3, PSMG1, PSMG2, PSMG4, PTAR1, PTCD2, PTP4A3, PTPN12, PTPN23, PTPN9, PYCARD, PYGB, QDPR, QNG1, QPCT, QPRT, QTMAN, QTRT2, RAB17, RAB1A, RAB27A, RAB29, RAB32, RAB38, RAB39A,
RAB3GAP2, RAB5B, RAB5C, RAB7B, RALB, RALGPS2, RANBP10, RAP1GAP, RBM28, RBX1, RCAN3, RDH13, RDX, RELCH, RENBP, RETSAT, RGL2, RHAG, RHBDD3, RHEB, RIOK3, RLBP1, RMC1, RMP64, RNF123,
RNF13, RNF14, RNPEP, RPAP1, RPF1, RPL10, RPL10A, RPL13, RPL13A, RPL17, RPL18, RPL18A, RPL19, RPL21, RPL23, RPL24, RPL26, RPL27, RPL28, RPL29, RPL30, RPL31, RPL32, RPL34, RPL36,
RPL37A, RPL38, RPL4, RPL6, RPL7, RPL7A, RPP25, RPS16, RPS17, RPS18, RPS2, RPS20, RPS25, RPS27L, RPS29, RPS3A, RPS5, RPS6, RPS6KC1, RPS8, RRAGA, RRAGB, RRAGC, RRAGD, RRP1,
S100A1, S100A5, S100B, SACM1L, SAMM50, SARM1, SAT2, SAXO6, SBDS, SBF2, SCAMP3, SCARB1, SCCPDH, SCO2, SCRN3, SCYL2, SDCBP, SDHC, SEC24A, SELENOI, SERAC1, SESN2, SFT2D1, SGCD, SGK3,
SGTB, SH3PXD2B, SH3TC1, SHC1, SHMT1, SHPK, SHTN1, SIAE, SIDT2, SIGMAR1, SIX5, SKIC2, SKIC3, SLC12A9, SLC15A4, SLC16A4, SLC19A2, SLC1A3, SLC1A4, SLC25A11, SLC25A13, SLC25A44, SLC25A5, SLC26A2, SLC27A1,
SLC27A3, SLC2A6, SLC35B2, SLC35F6, SLC38A12, SLC38A7, SLC44A1, SLC45A2, SLC60A2, SLC6A15, SLFN5, SMOX, SMPD2, SND1, SNRK, SNX10, SNX18, SNX27, SNX30, SNX8, SNX9, SOX10, SOX13, SOX6, SPAG9,
SPG21, SPNS1, SPRED2, SPRY4, SRGAP1, SRGAP2, SRPK2, ST3GAL4, ST3GAL5, STAT3, STAT6, STIMATE-MUSTN1, STRIP2, STX12, STX3, STX7, STXBP1, SWAP70, SYNJ1, SYPL1, SYTL2, SYTL4, SZT2, TAB3, TANC1,
TANGO2, TATDN3, TBC1D9B, TCIRG1, TDRD7, TECPR1, TESK2, TGDS, TGFBRAP1, THOP1, TIGAR, TIMMDC1, TIPRL, TKT, TM7SF3, TMCO1, TMEM120A, TMEM135, TMEM164, TMEM181, TMEM184B, TMEM268, TMEM63B, TMTC2, TNPO3,
TOMM40L, TOMM7, TPCN1, TPMT, TRAF3IP2, TRIM25, TRIM3, TRIM32, TRIM4, TRIM47, TRIM68, TRIM71, TRIP4, TRIP6, TRMU, TRPM6, TSC1, TSG101, TSLIG1, TSN, TSNAX, TSPAN10, TSPO, TTC21B, TTF2,
TTL, TTYH2, TTYH3, TUBA3C, TUBB4A, TUBGCP5, TWF1, TWF2, TXNDC17, TYR, TYRP1, UAP1L1, UBE2H, UBE3C, UBL3, UBLCP1, UBR1, UBR3, UBR4, UEVLD, ULK3, UNC13B, UNC13C, UNC45A, UPP1,
UQCRFS1, UQCRQ, USP40, USP8, UXT, VAC14, VAMP4, VAT1, VCX3B, VGF, VMA12, VMP1, VNN1, VPS11, VPS13C, VPS13D, VPS16, VPS18, VPS29, VPS33A, VPS35, VPS39, VPS41, VPS50, VPS52,
VPS53, VPS8, WARS2, WASHC4, WASHC5, WASL, WDFY2, WDR35, WDR7, WDR81, WDR91, WIPI1, XPO6, XPO7, XYLB, YBEY, YKT6, YTHDC2, ZBBX, ZBTB48, ZC3H7A, ZFYVE16, ZFYVE19, ZFYVE26, ZKSCAN2,
ZNF557, ZNF606, ZNF622, ZNF672, ZNF697, ZNF800, ZZEF1
